# Decreased growth hormone responses to growth hormone-releasing hormone challenge

Organism: Homo sapiens
Source: Human Phenotype Ontology gene annotations

Insufficient growth hormone secretion following administration of growth hormone-releasing hormone.

Genes with this phenotype in their diseases (4):
- GLI2 (GLI family zinc finger 2): postaxial polydactyly-anterior pituitary anomalies-facial dysmorphism syndrome (OMIM:615849, 1/1)
- OTX2 (orthodenticle homeobox 2): syndromic microphthalmia type 5 (OMIM:610125, 1/1)
- POMC (proopiomelanocortin): obesity due to pro-opiomelanocortin deficiency (OMIM:609734, 1/2)
- PRKAR1A (protein kinase cAMP-dependent type I regulatory subunit alpha): Acrodysostosis 1 with or without hormone resistance (OMIM:101800, 2/2)

Identifier: HP:0033579
Synonyms: Impaired growth hormone secretory responses after growth hormone-releasing hormone challenge
Parent terms: is a Decreased response to growth hormone stimulation test
